# vasculature development

Organism: Sus scrofa
Source: Gene Ontology annotations
Aspect: biological process
Evidence codes: IEA electronic annotation; ISS sequence or structural similarity

The process whose specific outcome is the progression of the vasculature over time, from its formation to the mature structure. The vasculature is an interconnected tubular multi-tissue structure that contains fluid that is actively transported around the organism.

Genes annotated directly (1):
- TCF21 (transcription factor 21): involved in, ISS

Genes annotated directly: involved in, IEA (5):
- APLNR (apelin receptor)
- BMPR2 (bone morphogenetic protein receptor type 2)
- EDN2 (endothelin 2)
- STK11 (serine/threonine kinase 11)
- UNC13D (unc-13 homolog D)

Further genes annotated to more specific terms (201):
NGFR VEGFA NRP2 NCL TGFB1 VEGFB EPHB2 TGFBR1 GREM1 GDF2 DLL1 VEGFD SRF MEIS3 SOX17 ADGRA2 LRP5 PTPRB HES1 GPR15 WT1 COL18A1 LOC106504268 TGFBI EDN1
ME3 LAMA1 EDNRA COL1A1 OTULIN MYOCD ERRFI1 RASIP1 SMAD7 AMOTL2 SOX4 RAPGEF2 BMP2 CYP1B1 PDGFRB SLC31A1 CCM2 NKX3-1 FOXC2 AMOT CCM2L NPPC SLIT2 PECAM1 TMED2
ROBO2 I3LUB6 ADTRP HOXB3 MEF2C MESP1 PANK2 FOXF1 EIF2AK3 FOXH1 PGF MYLK GAB1 SVEP1 GJA5 MED1 CDH13 PKD1 EPHA2 RAMP1 HEY1 FOXN1 CUL7 CCN3 NR2F2
PTK2B PROX1 SOX18 IGFBP7 EFEMP2 ITGA5 PDGFRA ANGPT2 FOXS1 CCBE1 LYL1 ADM CLEC14A HAS2 PLXND1 AQP1 ROBO4 EPGN TBX20 FLT1 LRP2 APLN FLT4 MIA3 EPHB3
NOTCH1 RAMP2 ADM2 RECK ITGA2B EGR2 ANGPTL3 PTEN ENG MYH9 CD34 ACKR3 ITGAV EFNB2 PKNOX1 CD93 AMOTL1 EGF EPHB4 ACVRL1 PDCL3 SYK SCN11A TGFBR2 ITGB1
FBN1 DLL4 IL18 YWHAZ THBS1 VEGFC EMCN ANGPT1 NDNF QKI AGGF1 OSR1 RASA1 NRARP SCG2 TMEM201 MICALL1 TBX4 PAXIP1 TFAP2B S1PR1 ANG EGFL7 LOXL2 LOX
HEY2 WFDC2 CHRD EHD4 SFRP2 GLMN NRCAM SPRED1 NRP1 HOXA7 GPR15LG MMRN2 GATA6 HOXB13 SEMA3C LEPR JAM3 NAXE KDR CFC1 MINAR2 NOX1 STRA6 COL4A1 RSPO3
TEK ROBO1 E2F8 CALCRL EPHB1 EGFL8 HOXA1 LGALS8 TCF7L2 JAG1 SERPINE1 A0A5G2QHX1 JMJD6 APOLD1 TIE1 SEMA3E HOXA3 PTPN14 PIK3R3 PROX2 SAT1 GPLD1 NPR2 LEP HPSE
E2F7

Identifier: GO:0001944
Parent terms: is a system development; is a animal gross anatomical part developmental process; part of circulatory system development
Child terms with annotated genes: blood vessel development (191); lymph vessel development (12); vascular associated smooth muscle cell differentiation (12); lung vasculature development (6); retina vasculature development in camera-type eye (7); cerebellum vasculature development (1); renal system vasculature development (12)
